Organism: Caenorhabditis elegans
Source: WormEnrichr library GO Molecular Function AutoRIF Predicted zscore
Set type: genes predicted for the term from their co-expression with genes already linked to it

Genes (200):
afd-1, ajm-1, ama-1, apc-17, arid-1, ark-1, atg-9, atm-1, attf-3, B0511.12, baz-2, bet-1, bltp-2, bris-1, C06B8.7, C52B9.8, cam-1, cbp-1, cdh-3, cdh-4, ceh-44, chd-3, chd-7, cip-2A, cls-3,
cmtr-1, cnk-1, cnt-2, coh-1, crb-1, csk-1, daf-1, daf-19, daf-2, ddr-2, dgk-4, dhhc-8, din-1, dip-2, dlg-1, dpy-21, dpy-22, dpy-27, dpy-28, dys-1, ebax-1, efn-4, egl-27, egrh-3, emb-5,
F07C6.4, F14B4.1, F39C12.1, F46H5.4, F52G3.1, F54B3.1, fmil-1, fnip-2, fzr-1, gck-4, gei-4, gei-8, gogo-1, grdn-1, hbl-1, hecd-1, hmp-1, hmp-2, hmr-1, hrpu-1, igcm-3, jac-1, K09F5.6, K10C3.4, klp-20,
lat-1, ldb-1, let-363, let-418, let-502, let-526, let-711, let-765, lgl-1, lin-13, lin-36, lin-59, lron-11, lrp-2, lst-6, M03C11.3, mab-20, maco-1, madd-2, magi-1, mask-1, mbk-2, mel-11, mel-28, mep-1,
mig-38, miz-1, mrck-1, mtm-3, mtm-5, nhl-2, nlr-1, npp-3, nurf-1, osg-1, pac-1, phkb-1, pis-1, pkn-1, plx-1, plx-2, pop-1, ppm-1.D, pqe-1, pqn-15, pqn-20, pqn-41, pqn-65, pqn-80, pqn-87,
prp-8, ptp-3, R04E5.8, rbc-2, rbr-2, rga-9, rig-4, rin-1, rpi-2, sam-10, sax-3, sax-7, scc-3, sdc-3, sel-2, set-16, set-19, set-26, sma-1, sma-9, smc-3, smc-4, smk-1, snf-6, snrp-200,
sop-3, sor-1, spat-3, spc-1, src-1, ssl-1, sup-26, sup-37, sur-2, swsn-4, swsn-7, syd-2, syg-2, T24B8.7, tam-1, ten-1, tftc-1, tmem-131, tol-1, top-2, tra-2, tres-1, trpp-9, trr-1, tsct-2,
ubr-5, unc-26, unc-33, unc-34, unc-40, unc-70, unc-71, unc-73, unc-84, vab-1, vps-50, W03G11.4, wnk-1, xpo-1, Y32H12A.8, Y39G10AR.11, Y48G1C.8, Y50D7A.8, Y75B8A.13, Y75B8A.6, Y79H2A.3, Y92H12BR.7, zag-1, zfp-1, zoo-1

Gene set: 5'-3' RNA polymerase activity (GO:0034062)
